Gene set: Lymphohistiocytosis, Hemophagocytic
Species: Homo sapiens
Database: Harmonizome dataset DisGeNET Gene-Disease Associations
Link: https://www.disgenet.org/browser/0/1/0/C0024291
Set type: disease
Association: gene-disease associations curated from genetic association studies
Measurement: genetic association by data aggregation from genome-wide association and other genetic association studies

Genes (114):
HIF1A FUT1 STX11 GZMB NLRC4 TNF IL10 TRIM13 MIP GNLY ARR3 PDLIM7 HAVCR2 DNASE1L3 FHL3 KIR3DL2 APOL1 UNC13D TNFRSF1A SIRPA CASR PTPRC ALB IL2 HHEX
BCL3 CD52 VPS13B AP3B1 CCL4 IL6 XIAP CXADR RAB27A TCN2 QRSL1 KIR2DS1 ELP1 PRF1 EEA1 HAX1 ASRGL1 PTF1A HMOX1 NR1I3 GATA4 NAAA CCDC22 ALK IFNA1
APCS ACTB CCL2 TLR9 STXBP2 ACSBG1 CXCL9 GPT SPG7 TCF3 TNFSF12 PFN1 SMUG1 ATF5 RUNX1 B3GAT1 CDC42 RC3H1 IL1B MAGT1 IL33 ISG20 FGL1 LAMP1 THBD
IL4 CD163 RAPH1 PROX1 KIR2DS5 HPS1 IRF5 IL16 ADA IL1A CTLA4 TFF1 IL2RA SRSF1 HADHA CSF2 CRP SH2D1A LYST IFNGR1 TMEM201 CXCL10 MAP2K7 ITK MAS1
BRAF FHL2 PRKAR1A IFNG NCAM1 CTSB SRSF6 CXCL8 IL18 CD47 KIR3DS1 GATA2 IFNA13 CD40LG
